Set: NZM3
Species: Homo sapiens
Database: Enrichr library DepMap CRISPR GeneDependency CellLines 2023
Set type: genes whose CRISPR knockout reduces the fitness of a cancer cell line
Resource: https://depmap.org/

Genes (393):
AARS2, ACAD9, ACSL3, ADRM1, AGAP9, AHCYL1, AHNAK, AIFM1, AKIRIN1, APC, AQP7, ARID1A, ARMC5, ATF7IP, ATP5ME, ATP5MG, ATP5PO, ATRX, ATXN10, BAP1, BARD1, BCAP31, BCS1L, BICD2, BOLA3,
BRAF, BRAP, BRCA1, BRCA2, BRD2, BRI3, BRPF1, BTAF1, C1QBP, CAB39, CABP4, CAND1, CASC3, CCDC137, CCDC74B, CDC42SE1, CDK6, CENPP, CENPU, CEP85, CHCHD5, CHTF8, CLK2, CMC1, CNN2,
CNOT2, CNOT7, CNTNAP3, COA3, COA5, COA6, COA7, COASY, COP1, COQ2, COQ7, COX10, COX11, COX4I1, COX5B, COX6B1, COX6C, COX8A, COXFA4, CS, CSDE1, CSH2, CTDNEP1, CTDSPL2, CUL2,
CWC25, CYB5R4, CYC1, DCAF15, DDA1, DDX31, DET1, DICER1, DLD, DLGAP5, DLST, DMRTA2, DNAJC13, DNLZ, DOLK, DOLPP1, DPY19L2, DPY30, DRAP1, DUSP4, E2F3, EARS2, ECSIT, EGR2, EHMT2,
ELAVL1, ELOA, EMC4, ERAL1, ESRRA, FAM204A, FAM25A, FANCM, FARS2, FASTKD5, FERMT2, FLII, FOXRED1, FURIN, GADD45GIP1, GATAD2A, GATB, GFM1, GJA3, GLRX5, GOLGA6D, GOLGA6L6, GOLGA8R, GPAT2, GSDMA,
H3C11, HAPSTR1, HARS2, HCCS, HCN2, HEATR3, HEXIM1, HIGD1A, HIKESHI, HNRNPA1L2, HSD17B10, HSPA14, IBA57, IMMT, INHBE, INTS14, INTS15, IRF4, ISCA1, ITGAV, KATNB1, KEAP1, KIF2C, KLHL11, KNTC1,
KRAS, KRT31, KRTAP5-3, KRTAP9-6, LARS2, LCMT1, LENG8, LIAS, LRRC37A2, MAEA, MALL, MAP2K1, MAPK1, MAPKAPK5, MBTD1, MDM2, MEAF6, MED10, MED16, MED19, MED24, MED7, METTL17, MICOS10, MICOS13,
MITF, MPHOSPH8, MRPL12, MRPL13, MRPL14, MRPL15, MRPL16, MRPL17, MRPL18, MRPL2, MRPL20, MRPL22, MRPL23, MRPL24, MRPL28, MRPL3, MRPL47, MRPL48, MRPL50, MRPL54, MRPL58, MRPL9, MRPS15, MRPS18B, MRPS2,
MRPS25, MRPS26, MRPS27, MRPS28, MRPS30, MRPS31, MRPS6, MRPS9, MTFMT, MTRF1L, MZT2A, NAA35, NAF1, NARS2, NASP, NDUFA1, NDUFA10, NDUFA13, NDUFA2, NDUFA5, NDUFA6, NDUFA8, NDUFA9, NDUFAF3, NDUFAF4,
NDUFAF5, NDUFAF6, NDUFAF7, NDUFB11, NDUFB2, NDUFB4, NDUFB5, NDUFB6, NDUFB8, NDUFC1, NDUFS1, NDUFS2, NDUFS7, NDUFV1, NDUFV2, NFU1, NIPBL, NKAPD1, NR2C2AP, NRDC, NSMCE1, NSMCE2, NUBPL, NUDT17, NUP58,
NUTM2A, OR4C46, OR4D9, OR51I2, OR6C6, PALB2, PARS2, PDCD10, PDCL, PDSS1, PDSS2, PEA15, PET100, PET117, PEX11B, PGM3, PHF12, PI4KB, PMVK, PNISR, PNKP, POGZ, POLR1G, POTEH, POTEM,
PPA2, PPARGC1B, PPM1G, PPME1, PPP2R2A, PPP6C, PPP6R3, PRAMEF18, PRCC, PRDM10, PRORP, PRPF39, PRRC2A, PSME3, PTP4A1, PYURF, QRSL1, RAB10, RAB7A, RARS2, RBM15, RBSN, RGP1, RGPD4, RNF14,
RNF168, RNF25, RPRD1B, RPUSD4, RRAGA, RUNX3, SAMD4A, SCNM1, SCO2, SDHA, SDHAF2, SDHB, SETDB1, SFTA2, SINHCAF, SLC31A1, SLC38A2, SLC4A5, SLC4A7, SNRNP48, SOX10, SOX9, SPATA31A7, SPNS1, SREK1,
SRSF9, SSBP1, SSBP3, STAMBP, STARD7, SURF1, SVBP, TACC3, TADA1, TADA2A, TADA3, TAF13, TAF1D, TAF5L, TAFAZZIN, THRAP3, TIMM17A, TIMM8A, TIMMDC1, TIPRL, TLN1, TMEM242, TMEM41B, TMSB10, TMX2,
TOMM70, TPRKB, TRIM28, TRIM43, TRIP13, TRIR, TRUB2, TSC1, TSC2, TSC22D2, TSFM, TSPYL5, TUFM, TWNK, UBAP2L, UBIAD1, UQCRB, UQCRQ, USP1, USP18, UTP14A, UXS1, VCPIP1, VOPP1, VPS16,
VPS36, VPS39, VPS45, VPS52, VPS54, WARS2, WDR26, WDR48, YEATS2, YME1L1, ZC3H10, ZEB2, ZFP91, ZMYND8, ZNF273, ZNF479, ZNF506, ZNF593
